Phenotype: Intra-oral hyperpigmentation
Species: Homo sapiens
Database: Human Phenotype Ontology gene annotations
Description: Increased pigmentation, either focal or generalized, of the mucosa of the mouth.
Identifier: HP:0010284
Synonyms: Hyperpigmentation of oral mucosa; Oral mucosa melanin pigmentation; Oral racial pigmentation
Parent terms: is a Abnormal pigmentation of the oral mucosa

Genes with this phenotype in their diseases (9):
- ABCD1 (ATP binding cassette subfamily D member 1): Adrenomyeloneuropathy (ORPHA:139399, frequent)
- ATRX (ATRX chromatin remodeler): Cushing disease (ORPHA:96253, frequent)
- BRAF (B-Raf proto-oncogene, serine/threonine kinase): Cushing disease (ORPHA:96253, frequent)
- CDH23 (cadherin related 23): Cushing disease (ORPHA:96253, frequent)
- MTX2 (metaxin 2): mandibuloacral dysplasia progeroid syndrome (OMIM:619127, 1/7)
- NR3C1 (nuclear receptor subfamily 3 group C member 1): Cushing disease (ORPHA:96253, frequent)
- TP53 (tumor protein p53): Cushing disease (ORPHA:96253, frequent)
- USP48 (ubiquitin specific peptidase 48): Cushing disease (ORPHA:96253, frequent)
- USP8 (ubiquitin specific peptidase 8): Cushing disease (ORPHA:96253, frequent)
